Sapling
Homo sapiens, Enrichr library Jensen TISSUES

Set type: genes or proteins expressed in a tissue or cell type
Resource: http://tissues.jensenlab.org/

Genes (10):
CHRM2, DBH, SLC15A4, MAS1L, C1orf116, SLC15A3, CIART, BAZ2B, GAPDHS, IGSF9
